Organism: Schizosaccharomyces pombe
Source: PomBase single-locus phenotype annotations

Genes whose perturbation gives this phenotype (1):
- rad17 (RFC-like checkpoint protein Rad17): rad17-d14 (amino_acid_mutation, Not assayed or wild type, Western blot assay) PMID:10683155

Phenotype: decreased protein phosphorylation during mitotic S phase during cellular response to ionizing radiation
A cellular process phenotype observed in the vegetative growth phase of the life cycle in which the phosphorylation of one or more specific proteins, or of specific protein sites, occurs to a lower extent than normal during S phase of the mitotic cell cycle and during a cellular response to ionizing radiation.
Identifier: FYPO:0004554
Synonyms: decreased protein phosphorylation during cellular response to ionizing radiation during mitotic S phase; decreased protein phosphorylation during cellular response to ionizing radiation during S phase of mitotic cell cycle; decreased protein phosphorylation during mitotic S phase during cellular response to ionizing radiation during vegetative growth; decreased protein phosphorylation during mitotic S phase during cellular response to IR; reduced protein phosphorylation during cellular response to IR during mitotic S phase; reduced protein phosphorylation during mitotic S phase during cellular response to ionizing radiation
Parent terms: is a decreased protein phosphorylation during mitotic G2 phase during cellular response to ionizing radiation
